Organism: Homo sapiens
Source: Enrichr library Rummagene signatures
Set type: gene sets mined from supplementary tables of open-access papers
Resource: https://rummagene.com/

Labelled down (11):
ASNS SLC37A4 PDCD5 MYOM1 PDLIM7 STRADB MAP1LC3A TPRKB LDHA GPD1 SYPL1

Gene set: PMC3102668-pone.0019774.s020.xls-LT10 Vs LT9-down Regulation-Human Gene
Study: PMC3102668
